Organism: Xenopus tropicalis
Source: Alliance of Genome Resources disease annotations
Evidence codes: IEA electronic annotation

Associated genes (1):
- pex10 (peroxisomal biogenesis factor 10): implicated via orthology, IEA based on PEX10 (Hsa)

Disease: peroxisome biogenesis disorder 6A
A Zellweger syndrome that has material basis in homozygous or compound heterozygous mutation in the PEX10 gene on chromosome 1p36.
Identifier: DOID:0080481
Synonyms: PBD6A; Peroxisome Biogenesis Disorder 6A (Zellweger)
Parent terms: is a peroxisomal biogenesis disorder; is a Zellweger syndrome
